Abnormality of the endocrine system
Homo sapiens, Human Phenotype Ontology gene annotations

An abnormality of the endocrine system.

Identifier: HP:0000818
Parent terms: is a Phenotypic abnormality
Child terms with annotated genes: Abnormal thymus morphology (57); Diabetes mellitus (393); Abnormality of the thyroid gland (565); Abnormality of the parathyroid gland (95); Abnormality of the adrenal glands (199); Abnormality of renin-angiotensin system (57); Abnormality of the hypothalamus-pituitary axis (432); Diabetes insipidus (67); Abnormal circulating hormone concentration (538); Puberty and gonadal disorders (600); Abnormality of endocrine pancreas physiology (29); Abnormality of the pineal gland (20); Abnormal endocrine morphology (116); Abnormal endocrine physiology (157); Neoplasm of the endocrine system (143)
Further genes annotated only to more specific terms: 1473

Genes with this phenotype in their diseases (61):
- ALG3 (ALG3 alpha-1,3- mannosyltransferase): ALG3-CDG (ORPHA:79321, frequent)
- GHR (growth hormone receptor): Laron syndrome (ORPHA:633, very frequent)
- STAG2 (STAG2 cohesin complex component): Semilobar holoprosencephaly (ORPHA:220386, occasional); Alobar holoprosencephaly (ORPHA:93925, occasional)
- BBS4 (Bardet-Biedl syndrome 4): Bardet-Biedl syndrome (ORPHA:110, occasional)
- IFT74 (intraflagellar transport 74): Bardet-Biedl syndrome (ORPHA:110, occasional)
- CDON (cell adhesion associated, oncogene regulated): Semilobar holoprosencephaly (ORPHA:220386, occasional); Midline interhemispheric variant of holoprosencephaly (ORPHA:93926, occasional); Lobar holoprosencephaly (ORPHA:93924, frequent); 1 more
- BBS5 (Bardet-Biedl syndrome 5): Bardet-Biedl syndrome (ORPHA:110, occasional)
- TTC8 (tetratricopeptide repeat domain 8): Bardet-Biedl syndrome (ORPHA:110, occasional)
- CWC27 (CWC27 spliceosome associated cyclophilin): Brachydactyly-short stature-retinitis pigmentosa syndrome (ORPHA:166035, occasional)
- FOXP3 (forkhead box P3): Immune dysregulation-polyendocrinopathy-enteropathy-X-linked syndrome (ORPHA:37042, frequent)
- SHH (sonic hedgehog signaling molecule): Semilobar holoprosencephaly (ORPHA:220386, occasional); Midline interhemispheric variant of holoprosencephaly (ORPHA:93926, occasional); Lobar holoprosencephaly (ORPHA:93924, frequent); 1 more
- ZIC2 (Zic family zinc finger 2): Semilobar holoprosencephaly (ORPHA:220386, occasional); Midline interhemispheric variant of holoprosencephaly (ORPHA:93926, occasional); Lobar holoprosencephaly (ORPHA:93924, frequent); 1 more
- MAMLD1 (mastermind like domain containing 1): Non-syndromic posterior hypospadias (ORPHA:95706, occasional)
- BBS12 (Bardet-Biedl syndrome 12): Bardet-Biedl syndrome (ORPHA:110, occasional)
- STAT1 (signal transducer and activator of transcription 1): STAT1-related autoimmune enteropathy and endocrinopathy-susceptibility to chronic infections syndrome (ORPHA:391487, frequent)
- PLCH1 (phospholipase C eta 1): Alobar holoprosencephaly (ORPHA:93925, occasional)
- FGFR1 (fibroblast growth factor receptor 1): Semilobar holoprosencephaly (ORPHA:220386, occasional); Lobar holoprosencephaly (ORPHA:93924, frequent)
- MGAT2 (alpha-1,6-mannosyl-glycoprotein 2-beta-N-acetylglucosaminyltransferase): MGAT2-CDG (ORPHA:79329, occasional)
- IFT172 (intraflagellar transport 172): Bardet-Biedl syndrome (ORPHA:110, occasional)
- TGIF1 (TGFB induced factor homeobox 1): Semilobar holoprosencephaly (ORPHA:220386, occasional); Midline interhemispheric variant of holoprosencephaly (ORPHA:93926, occasional); Lobar holoprosencephaly (ORPHA:93924, frequent); 1 more
- TRIM32 (tripartite motif containing 32): Bardet-Biedl syndrome (ORPHA:110, occasional)
- MKKS (MKKS centrosomal shuttling protein): Bardet-Biedl syndrome (ORPHA:110, occasional)
- BBS10 (Bardet-Biedl syndrome 10): Bardet-Biedl syndrome (ORPHA:110, occasional)
- BBS2 (Bardet-Biedl syndrome 2): Bardet-Biedl syndrome (ORPHA:110, occasional)
- NPHP1 (nephrocystin 1): Bardet-Biedl syndrome (ORPHA:110, occasional)
- GLI2 (GLI family zinc finger 2): Semilobar holoprosencephaly (ORPHA:220386, occasional); Midline interhemispheric variant of holoprosencephaly (ORPHA:93926, occasional); Lobar holoprosencephaly (ORPHA:93924, frequent); 1 more
- CDKN1B (cyclin dependent kinase inhibitor 1B): Multiple endocrine neoplasia type 4 (ORPHA:276152, very frequent)
- BBS7 (Bardet-Biedl syndrome 7): Bardet-Biedl syndrome (ORPHA:110, occasional)
- DISP1 (dispatched RND transporter family member 1): Semilobar holoprosencephaly (ORPHA:220386, occasional); Midline interhemispheric variant of holoprosencephaly (ORPHA:93926, occasional); Lobar holoprosencephaly (ORPHA:93924, frequent); 1 more
- FOXH1 (forkhead box H1): Semilobar holoprosencephaly (ORPHA:220386, occasional); Midline interhemispheric variant of holoprosencephaly (ORPHA:93926, occasional); Lobar holoprosencephaly (ORPHA:93924, frequent); 1 more
- DLL1 (delta like canonical Notch ligand 1): Semilobar holoprosencephaly (ORPHA:220386, occasional); Midline interhemispheric variant of holoprosencephaly (ORPHA:93926, occasional); Lobar holoprosencephaly (ORPHA:93924, frequent); 1 more
- MKS1 (MKS transition zone complex subunit 1): Bardet-Biedl syndrome (ORPHA:110, occasional)
- BBIP1 (BBSome interacting protein 1): Bardet-Biedl syndrome (ORPHA:110, occasional)
- IFT27 (intraflagellar transport 27): Bardet-Biedl syndrome (ORPHA:110, occasional)
- CEP19 (centrosomal protein 19): Bardet-Biedl syndrome (ORPHA:110, occasional)
- FGF8 (fibroblast growth factor 8): Semilobar holoprosencephaly (ORPHA:220386, occasional); Midline interhemispheric variant of holoprosencephaly (ORPHA:93926, occasional); Lobar holoprosencephaly (ORPHA:93924, frequent); 1 more
- CFAP418 (cilia and flagella associated protein 418): Bardet-Biedl syndrome (ORPHA:110, occasional)
- SCLT1 (sodium channel and clathrin linker 1): Bardet-Biedl syndrome (ORPHA:110, occasional)
- ARL6 (ARF like GTPase 6): Bardet-Biedl syndrome (ORPHA:110, occasional)
- CDC42 (cell division cycle 42): Takenouchi-Kosaki syndrome (ORPHA:487796, frequent)
- GAS1 (growth arrest specific 1): Semilobar holoprosencephaly (ORPHA:220386, occasional); Midline interhemispheric variant of holoprosencephaly (ORPHA:93926, occasional); Lobar holoprosencephaly (ORPHA:93924, frequent); 1 more
- PRMT7 (protein arginine methyltransferase 7): Short stature-brachydactyly-obesity-global developmental delay syndrome (ORPHA:464288, occasional)
- CEP290 (centrosomal protein 290): Bardet-Biedl syndrome (ORPHA:110, occasional)
- BBS9 (Bardet-Biedl syndrome 9): Bardet-Biedl syndrome (ORPHA:110, occasional)
- SIX3 (SIX homeobox 3): Semilobar holoprosencephaly (ORPHA:220386, occasional); Midline interhemispheric variant of holoprosencephaly (ORPHA:93926, occasional); Lobar holoprosencephaly (ORPHA:93924, frequent); 1 more
- SRD5A2 (steroid 5 alpha-reductase 2): 46,XY difference of sex development due to 5-alpha-reductase 2 deficiency (ORPHA:753, very frequent)
- LEMD3 (LEM domain containing 3): Isolated osteopoikilosis (ORPHA:166119, very rare)
- PTCH1 (patched 1): Semilobar holoprosencephaly (ORPHA:220386, occasional); Midline interhemispheric variant of holoprosencephaly (ORPHA:93926, occasional); Lobar holoprosencephaly (ORPHA:93924, frequent); 1 more
- AIP (AHR interacting HSP90 co-chaperone): Acromegaly (ORPHA:963, very frequent)
- DYRK1A (dual specificity tyrosine phosphorylation regulated kinase 1A): DYRK1A-related intellectual disability syndrome due to 21q22.13q22.2 microdeletion (ORPHA:268261, occasional)
- BBS1 (Bardet-Biedl syndrome 1): Bardet-Biedl syndrome (ORPHA:110, occasional)
- GPR101 (G protein-coupled receptor 101): Acromegaly (ORPHA:963, very frequent)
- SDCCAG8 (SHH signaling and ciliogenesis regulator SDCCAG8): Bardet-Biedl syndrome (ORPHA:110, occasional)
- CRIPTO (cripto, EGF-CFC family member): Semilobar holoprosencephaly (ORPHA:220386, occasional); Midline interhemispheric variant of holoprosencephaly (ORPHA:93926, occasional); Lobar holoprosencephaly (ORPHA:93924, frequent); 1 more
- AR (androgen receptor): Non-syndromic posterior hypospadias (ORPHA:95706, occasional)
- WDPCP (WD repeat containing planar cell polarity effector): Bardet-Biedl syndrome (ORPHA:110, occasional)
- LZTFL1 (leucine zipper transcription factor like 1): Bardet-Biedl syndrome (ORPHA:110, occasional)
- SCAPER (S-phase cyclin A associated protein in the ER): Bardet-Biedl syndrome (ORPHA:110, occasional)
- SMC1A (structural maintenance of chromosomes 1A): Semilobar holoprosencephaly (ORPHA:220386, occasional)
- STIL (STIL centriolar assembly protein): Semilobar holoprosencephaly (ORPHA:220386, occasional); Midline interhemispheric variant of holoprosencephaly (ORPHA:93926, occasional); Lobar holoprosencephaly (ORPHA:93924, frequent); 1 more
- NODAL (nodal growth differentiation factor): Semilobar holoprosencephaly (ORPHA:220386, occasional); Midline interhemispheric variant of holoprosencephaly (ORPHA:93926, occasional); Lobar holoprosencephaly (ORPHA:93924, frequent); 1 more
